Organism: Arabidopsis thaliana
Source: Gene Ontology annotations
Aspect: biological process
Evidence codes: IBA biological aspect of ancestor; IEP expression pattern; IMP mutant phenotype

Genes annotated directly (13):
- AT5G64190 (neuronal PAS domain protein): acts upstream of or within, IEP PMID:38347062
- AT1G76960 (uncharacterized protein): acts upstream of or within, IEP PMID:38347062
- CCR4 (CRINKLY4 related 4): acts upstream of or within, IEP PMID:38347062 | involved in, IBA
- RLP23 (receptor like protein 23): acts upstream of or within, IEP PMID:38347062
- AT1G66870 (Carbohydrate-binding X8 domain superfamily protein): acts upstream of or within, IEP PMID:38347062
- AT4G05540 (P-loop containing nucleoside triphosphate hydrolases superfamily protein): acts upstream of or within, IEP PMID:38347062
- PR1 (pathogenesis-related protein 1): acts upstream of or within, IEP PMID:38347062
- CRK4 (cysteine-rich RLK (RECEPTOR-like protein kinase) 4): acts upstream of or within, IEP PMID:38347062
- RLP41 (receptor like protein 41): acts upstream of or within, IEP PMID:38347062
- MPK3 (mitogen-activated protein kinase 3): acts upstream of or within, IMP PMID:19318610
- HSF4 (heat shock factor 4): acts upstream of or within, IMP PMID:22427343
- CAX3 (cation exchanger 3): acts upstream of or within, IEP PMID:38347062
- MPK6 (MAP kinase 6): acts upstream of or within, IMP PMID:19318610

GO term: priming of cellular response to stress
The process that enables cells to respond in a more rapid and robust manner than nonprimed cells to much lower levels of a stimulus indicating the organism is under stress.
Identifier: GO:0080136
Parent terms: is a regulation of cellular response to stress; part of cellular response to stress
